Organism: Mus musculus
Source: miEAA, NPInter mature

microRNAs (4):
mmu-miR-582-3p mmu-miR-101b-3p mmu-miR-144-3p mmu-miR-101a-3p

microRNA set: Mef2d
